H3K27me3_mammary epithelial cell_hg19_2
Homo sapiens, Harmonizome dataset ENCODE Transcription Factor Binding Site Profiles

Set type: transcription factor binding site profile
Association: gene-transcription factor binding site profile associations by binding of transcription factor near transcription start site of gene in cell line
Measurement: transcription factor DNA-binding by ChIP-seq

Genes (1146):
GAD2, PSMB11, SHH, SLC1A2, KIRREL2, TACR1, KAZALD1, NPBWR1, CAMK2B, GALNT16, CBLN4, JAK1, FNDC8, CHEK2P2, MOGAT3, SERP1, LRWD1, CSMD3, GABRB3, ARID3C, PDX1, EPB41L4A, KCNH3, COL25A1, SLC30A10,
COL27A1, PTPRJ, FREM2, SNCB, GPC5, TRANK1, NPTX2, NOVA2, KLK4, RSPH4A, SNORD116-4, FZD10, NEUROG2, CLEC2L, PUS3, CYP1B1, DMRT1, NIM1K, HMGA1P7, CRHBP, GABRA5, LRRFIP1, RLN3, GABRA3, INA,
GABRB2, CNR1, RSPO3, CREB3L1, PRDM13, IL17RD, TLX3, ZNFX1, SLCO2A1, PRKG1, SIX3, ZPBP2, ZIC3, CLSTN2, ZFAS1, IGFBPL1, EGR4, EFR3B, MIR3687-1, ERG, BAIAP3, ALKBH4, NPTX1, DCHS2, PPM1H,
ST8SIA5, TRPC3, TDRD10, CELF4, SCARF2, FOXN4, PTGER3, KCNN1, FAM43B, GABRD, APC2, COL4A4, HPCAL4, CIZ1, DKK2, RNF150, LOC151174, DLL3, VSX1, SLITRK2, EPHB2, ELAPOR1, SP9, UGT8, MIR608,
PACSIN1, TBX2, HS6ST3, CHRNA2, ARL9, ASTN2, SNTG2, BID, MIR3185, GPR25, WNT9B, MIR124-1, ZMAT4, MIXL1, ADRB3, TMEM151B, BMP8A, SDK1, C14orf39, SYT6, MFSD2B, RBP7, TBX4, MKX, ATP8A2,
RGS9BP, NXPH1, DPYSL2, LINC00261, MIR1-1HG, PDE1C, DGKZ, OLIG1, CXCL12, CD72, INSYN1, CPEB1, MIR4634, ARHGAP20, GFPT2, GPR6, CLXN, CR1, ATP2A3, HPDL, GALNT13, ADAMTS20, VENTX, KCNH7, MOGAT1,
GHSR, LINGO1, GJA4, WIPF1, TRIM9, KCNJ6, CRMA, LAMA4, MYB, NECAB1, COL9A2, HBM, BRSK2, PIANP, UNC5C, SLC6A2, HSPA2, CNRIP1, SLC30A3, CALCA, NKX6-2, CLDN11, EIF4E3, KIF26A, CHL1,
PRKCB, BMP3, IRF8, IGF2, SKOR1, PLPP4, MACF1, TRIM71, CCK, SEC16B, RNF182, SNTG1, TMEM200B, GIPC3, PPM1L, PAQR9, AFDN, PRLHR, LOC389332, CASR, SYNE1, KCNJ3, KLHL23, SFRP2, LYPD1,
LOC200726, DERL3, GRIN1, LGALS14, TAFA2, HAPLN4, EPHA5, MLXIPL, PHYHIPL, MEGF6, EVPLL, CD34, SYT13, ALKAL1, NTM, IL20RA, GARIN6, ADAMTS18, SPOCK3, CCDC184, KIF1A, FADS6, DTX1, CACNB4, SOX8,
SNORD12B, MLNR, DOCK10, THBS4, SLC18A2, DPYSL5, GRIK5, SHISA2, ATP1B2, NUP133, CHP2, CIMIP4, NOS1, MYL7, TCF24, FGF19, GPM6A, IGF2BP1, KLF14, MMP23B, SLC16A10, CACNB2, GREM1, ICA1, GPRC5B,
AZU1, JPH4, LRP3, CRTAC1, KIT, SLC5A8, PCDH20, LOC440461, RGR, PROM1, ADGRA2, CACNA1A, SLIT1, NKAIN1, DOC2A, WIPF3, PZP2P, DBX1, NID1, SLC35F4, STXBP5L, HOXC12, ATCAY, GSTM3, ZYG11A,
NDRG4, DHH, GALR2, AOX1, NOTO, PCSK2, CFAP276, TCERG1L, POU4F1, DUOXA2, GABRA4, BMPER, TBR1, APCDD1, NFS1, ATRNL1, SOX14, CNTN4, NWD2, LOC440896, MIR4654, DOK5, LINC00310, PVALEF, NOVA1,
TMEFF2, SALL2, PADI2, FOXO1, AAMP, DACH1, FAIM2, STK39, L1TD1, HDAC9, GPRIN2, DGKG, C1QL1, NRXN3, CAPN6, FFAR4, NKX2-4, MIR3925, LHX9, NRROS, MIR1258, MARCO, SP5, OR13J1, MSH6,
UCP1, MIR4801, LINC00092, SCN5A, CADM4, DACT1, DEFB1, PPP1R3G, HORMAD1, TOX, TESC, GUCY1A1, HTR6, PLCXD3, KCNQ3, ASXL3, SKAP1, ADRA1A, NPY5R, LOC286189, FLNC, HCRTR1, LORICRIN, EBF3, TP73,
LOC100506746, LRFN5, RHBDL3, GRAMD1B, WNT2, SLA, PPP1R1B, DLEU2, SNORD116-7, CRLF1, LOC643387, GSX1, SBSPON, SIX1, ADAMTS17, SRD5A2, GFRA2, PIK3AP1, UNC5D, TMC2, MIR3648-1, HECW1, ADAMTSL3, COL21A1, LDLRAD4,
FRMPD1, NMUR1, RHOBTB3, PIK3R5, TRPC4, AFF1, HMX2, CA4, MSANTD3, ALKAL2, C3orf70, TRIM67, LBX1, DAAM2, BARHL2, TUBA8, AMER2, MDGA2, LRRC75A, MIR663A, LOC728392, ELOVL2, TBX1, CNPY1, FBN2,
WDR86, ANO5, GABRA2, SLC26A5, PCSK1, ZBTB10, LRRC26, PGGHG, ZAR1, PALM3, ACR, ADGRB3, RUNX1T1, SFRP4, DPY19L2, OTP, MADCAM1, SLC27A2, RAB39A, EIF2A, LVRN, BEND4, KCP, ARHGEF25, MMD2,
SOX17, APIP, RAD51D, GGT7, ARHGEF10L, COL4A3, DISP3, PTPRD, NKX2-6, ADRB1, GRIN3A, SIM2, TMEM101, GNAO1, VWA5B2, GLIS3, RIC3, UNC5B, NKX2-5, ADAMTS5, CADPS, ZACN, COMP, GPR160, SPON1,
FRY, KCNK13, IHH, LOC100287846, SLC22A17, PODXL2, GRIN2C, GNA14, PCDH8, HCK, LRRC55, TCF15, FBXL21P, MAPRE2, CFAP91, SHISA8, MIR3621, PSD2, ANKS1B, ROBO3, CADM2, CABP1, HS3ST3A1, TMEM181, MTCL3,
CFAP74, SLC2A10, PCDH12, SYT17, BSN, LOC339529, GATM, PAX9, SHANK3, TMEM59L, RXFP3, NRG3, OTOP2, SNCAIP, ELAVL3, ALX1, SLITRK5, AK5, GNG13, PACS2, CLVS1, LOC401463, CA10, SPAG6, ADCY2,
DYNLT5, PPARG, CHRNA3, OTX2-AS1, NINJ1, TOX2, LHFPL3, CALY, CYP4F22, ADRA2A, TDRD5, HMX1, ELMO1, CLIC6, CDX4, AIFM3, GRID1, RASSF2, AMPD2, RAP1GAP, ANKRD27, GJD2, DOK6, SLC9A2, FAM78A,
MT1H, RYR3, SHISA7, GPR4, TMEM176A, SERTM1, LRRC32, BATF3, MIR124-2, PTGDR, MANBA, NPY4R, KCNK10, QNG1, C1QTNF4, MIR618, LOC729911, ITGA9, PRR35, LOC389033, KCNN3, OXGR1, MCF2L-AS1, ZNF571, BEAN1,
GPR27, GRIA4, HAND1, SFMBT2, KBTBD11, DPF1, TFAP2B, PRSS33, C2orf72, ROMO1, DIPK1B, AKAIN1, EMILIN3, HCN1, FCGR3A, UGT3A2, ST6GALNAC1, GFRA1, LHX6, KCNK4, FLT4, ZDBF2, TCF21, MIR4450, PIP5K1B,
NOL4, CARMIL3, NR3C2, NPR3, MAP6, COL12A1, GADL1, BEGAIN, SHE, MICU3, DLGAP1, PDHX, TMEM233, EYA4, TBX20, GAS2, RYR2, SEMA6D, KCNK9, TMEM215, SDC3, NKAIN3, ADCYAP1, METTL24, PGR,
PNKD, MYO1F, CACNA1E, ZNF718, EGFLAM, PTH2R, TTC39A, CHAD, TAS2R9, INSRR, LIN7A, MAGI2, SLC2A14, FAM163A, ORMDL1, TBXT, LEF1, POF1B, MERTK, HTRA3, COLGALT2, NPFFR2, CST11, NES, FGF9,
LOC283731, HCRTR2, CD209, NODAL, RAD51L3-RFFL, TMEM130, CHRM2, BSX, SSTR2, ENTREP2, ZNF648, EPO, VGLL2, C8orf34, SYNPR, VAX1, ARNT2, ROR2, MYOM2, SACK1G, ADCY5, KCNH4, MPPED2, MSI1, NXPH2,
SYPL2, RCAN2, PRSS50, CCDC185, DRD5, DAGLB, ZEB1, TMEM150A, MYEF2, CYRIA, ADAM11, SLITRK3, CHST12, GLB1L3, ZNF835, MDFIC, TAC1, INSM2, DEFB132, HNF1B, CGNL1, MEGF11, PABPC3, RALYL, SLC30A2,
ALX3, VSTM4, BSN-DT, CLDN3, TNFRSF8, HMX3, SLC35F1, ANGPTL2, COL23A1, DNM1, ISL1, TP53BP2, GRP, ST8SIA2, RAB11FIP4, PDE10A, SCRT1, FBLL1, TMEM178A, SEMA4A, DDIT4L, ABHD12B, MGAT3, SLC22A16, BRINP1,
SGCZ, SOX5, NTRK2, NRXN1, TVP23A, SLC7A14, ECEL1, IRAG1, UTF1, TTL, RAMP2, SLC18A3, GSC2, DCLK2, DDX25, CTNND2, LINC02872, MARCHF1, LOC339685, MTCH2, SNORD68, TPD52L1, ANKRD30BL, NKX2-3, MEI1,
DRC5, PRDM14, FAM20A, JUNB, B3GAT2, TLX2, TMEM163, HTR1A, ATP8B1, KISS1R, LHFPL4, DMRTA2, LGI3, CHD5, HECW2, YBX3P1, FLT3, MIR1179, TAFA5, GAD1, PLEKHA5, WNT10B, SLIT2, ASCL4, RASGRP1,
WNT3A, LOC283856, OTOP1, CLVS2, GP9, SHROOM2, CADPS2, HAAO, NPY1R, PHOX2B, POU4F3, ACVRL1, VAV3, LINC00471, LHX4, NAT16, PRDM12, FEV, TMEM179, LOC100507346, IKZF3, SNTB1, LRRN1, BCOR, MT1G,
GRID2, GDF6, RFX4, FAM238C, AUTS2, TAMALIN, ENPEP, SRSF8, SYNDIG1, SLC10A4, COL24A1, MTNR1B, KCNB1, AFDN-DT, CLGN, FGF10, SYN3, BMP1, ST6GAL2, MCOLN2, FOXB1, LRRC4B, NDNF, AMN, LMF1,
SOX11, SOX18, RASGRP2, CALCB, ADAMTS3, GNAO1-AS1, FGF4, ZNF426, LPAR4, RPS6KA2, AVPR1A, KCNB2, NEUROD1, BCAN, TOX3, PROK2, BST1, WNK4, RAX, GDF1, KHDC1, MIR9-1, BMP15, MEOX2, CD38,
KCNK12, MIR129-2, EBF4, GIPC2, COL9A3, KIRREL3-AS3, BNC2, GSX2, SLC6A1, KCNN2, EBF1, NELL1, PRSS1, ANKRD18DP, CLDN5, EVX1, ZRANB2-AS1, ANKDD1A, PDGFRL, DEUP1, MATK, ADAMTS16, C1QL3, SPAM1, TRIM36,
BHLHE22, NEB, ISLR2, CNGA3, FEZF1, UQCR11, FOXB2, SYT9, TMEM61, VSTM2B, AMHR2, CKB, RPL13, UNC5A, PLD4, MIR4517, IGF2BP3, COCH, GAMT, SCNN1B, FREM3, RASGRF2, C11orf87, CNNM1, WNT1,
RRAGD, TMEM26, IL11RA, HEY2, MRPS17, NCR3LG1, FAM47E-STBD1, ADAMTS8, DUOX2, SPOCK2, ITIH5, CCKBR, WRAP73, COG6, ALOX15, RNF220, SELENOV, NPAS1, NPAS3, KCNC2, SCUBE3, PTGER2, SNX16, BTN1A1, KCNJ12,
CA7, GFI1, SST, KCNA1, CYP26A1, ZEB1-AS1, NUP210, LRRTM1, REM1, SPHKAP, KCNIP4, LTK, HOXD1, IL17C, EPHA7, RIMS4, ECEL1P2, NMBR, MIR9-2HG, PHOSPHO1, UCN, CBLN1, ABCC8, BRINP2, TUBB2B,
GDF7, FAM120A2P, STMN2, CCDC178, SYNM, DIPK1C, TRH, DIPK2B, TACR3, EMX1, RBP4, FRG1BP, FA2H, SCN9A, NETO1, HTR2C, CPVL, RSPO2, VSX2, MOS, MIR3131, DEFA5, SALL1, ST8SIA4, MYF5,
LMX1A, RPRML, CITED1, NR2E1, GRIK3, PRPH, ULBP1, LCN10, FLJ22184, ACTA1, LRRC3B, NLGN4X, SOBP, CLEC4G, GAL, TREML4, NKX2-1, RETN, SNORD12C, EIF4E1B, ACVR1C, LGR6, CACNA1B, MATN3, LOC284395,
SUSD4, USH1G, TM4SF5, TBC1D1, DPYS, ALOX5, CADM3, NPY, MIR4500HG, JAM2, RPRM, GFRA4, OTX2, OR52L1, VIPR2, LINC00273, PCDH10, SLC35D3, PDK4, ZNF385B, TMEM255A, NMRK2, MLPH, ANKRD19P, LMTK1,
NICOL1, PRDM6, CERS1, FSTL4, ADAM22, IGFBP5, SLITRK1, BMP6, SLC6A3, TBX5, SFTPC, PENK, PABIR2, COL14A1, CNTFR, FOXD3, RGS11, ANKRD34C, SHISA3, PLXDC1, NTRK3, PPP1R9A, PODN, SYMPK, PLXNA4,
ERBB4, AXIN2, CACNG6, MIR4281, CNTNAP5, PAX7, ZNF595, MPP2, ACAN, EVX2, CALCR, GBGT1, NAP1L3, KIF5C, FOXG1, IQSEC1, LTF, FAM133A, LRP2, DOC2B, NMNAT2, TMEM176B, NXPH4, HGS, ECRG4,
GPR88, SLC26A10P, SLC24A2, SYT2, PPP1R16B, PNMA2, ADARB2, CDH23, LOC375196, LONRF2, ALDH1A2, PCDH17, SNORA70C, KCNT2, RIPPLY2, EFCC1, PLCB1, MYH14, ADCY8, PLXND1, PMS1, TRPC6, RASGEF1C, MYRIP, RGS7BP,
MCF2L, GPR149, WFDC12, MAST1, DLL4, MAGI2-AS3, SLC26A4, SNORD12, FOXP2, ATP6V1C2, TMEM37, CBLN2, TMEM145, TMEM121B, SLC16A9, HELT, GALR1, MARCHF11, MIR663B, FOXA3, ZFPM2, GALNTL6, TMEM108, FGF3, VASH2,
SYT15, CAND2, NSUN7, KCNA4, LHX1, GSC, NBEA, NDRG2, CDO1, C3orf80, CSNK1D, GREB1L, DCLK1, CNN1, LPL, SLC43A1, OPRK1, DNAJC22, CYYR1, SYCN, RTN1, CPLX1, TBC1D30, GPR83, SOAT2,
SLC7A10, PLEKHD1, GRIN2D, UBE2QL1, ELAVL4, SLC24A3, LDLRAD1, ARL16, ROBO2, PAPPA, AMPH, NR0B1, OR52E2, PHPT1, DACT3, TRIL, TAL1, FCRL1, TMPRSS2, ZNF853, EBF2
